# N-propynyl amidebenzenesulphonide

Organism: Homo sapiens
Source: Probes & Drugs

Targets (5):
- CA14 (carbonic anhydrase 14): biochemical pActivity 7.95
- CA12 (carbonic anhydrase 12): biochemical pActivity 9.0
- CA1 (carbonic anhydrase 1): biochemical pActivity 5.21
- CA9 (carbonic anhydrase 9): biochemical pActivity 6.95
- CA2 (carbonic anhydrase 2): biochemical pActivity 7.33
